# neurodevelopmental disorder with eye movement abnormalities and ataxia

Organism: Drosophila melanogaster
Source: Alliance of Genome Resources disease annotations
Evidence codes: IEA electronic annotation

An autosomal dominant intellectual developmental disorder that is characterized by global developmental delay apparent from infancy and that has material basis in heterozygous mutation in the FRMD5 gene on chromosome 15q15. Affected individuals show delayed walking with an unsteady gait, variably impaired intellectual development, learning disabilities, and speech difficulties.

Associated genes (1):
- Frmd5 (FERM domain containing): implicated, CEC (TI{CRIMIC.TG4.0}Frmd5<CR00705-TG4.0>|PBac{UAS-hFRMD5.S351G}u) PMID:36206744; CEA (Df(2L)BSC208|TI{CRIMIC.TG4.0}Frmd5<CR00705-TG4.0>) PMID:36206744; CEC (TI{CRIMIC.TG4.0}Frmd5<CR00705-TG4.0>|PBac{UAS-hFRMD5.Y546C}u) PMID:36206744; 5 more | implicated via orthology, IEA based on FRMD5 (Hsa)

Identifier: DOID:0081275
Synonyms: FRMD5-related condition; NEDEMA
Parent terms: is a autosomal dominant intellectual developmental disorder; is a Ataxia; is a Eye Abnormalities
